Organism: Drosophila melanogaster
Source: FlyEnrichr library GO Biological Process 2018
Set type: genes annotated to a Gene Ontology biological process

Genes (127):
Blm, Brca2, Caf1-55, cav, Cdc45, Cdc7, cerv, CG13690, CG42374, CG44249, CG5181, CG5790, CG8142, CkIalpha, Ctf4, DNaseII, dpa, Dref, dup, EndoGI, Fancd2, Fancl, Fancm, Fen1, flfl,
fs(1)Ya, Gen, gkt, Gnf1, gpp, Hmr, Ino80, Irbp, JIL-1, kin17, Ku80, Lhr, MAGE, Marcal1, Mat1, MBD-like, Mcm10, Mcm2, Mcm6, mei-41, mei-9, mof, mre11, Msh6, Mt2,
mus201, mus304, mus312, mus81, Nap1, nbs, Nipped-A, nonC, Nse1, Nse4, Nthl1, Ogg1, okr, Orc1, Orc2, Orc3, Orc4, Orc5, Orc6, PCNA, pds5, pho, Pif1, pita, PNKP,
PolA1, PolA2, PolD1, PolD3, PolE1, PolQ, Prim1, Prim2, qjt, Rad1, Rad17, rad50, Rad51D, Rad9, rec, RecQ4, RecQ5, RfC3, RfC38, RfC4, Rif1, rnh1, RPA1, RPA3, RpS3,
scf, SMC5, SMC6, Snp, Snr1, spel1, Spf45, spn-A, spn-B, spn-D, stwl, Su(var)205, SuUR, tefu, Tfb1, tim, timeout, Top1, Top2, Top3alpha, Top3beta, mTor, tos, Ubc6, Ude,
ver, Xrcc2

Gene set: DNA metabolic process (GO:0006259)
